PMC8435701-mmc8.xlsx-Supplementary Table 7-Supplementary Table 7 List Of Up-Regulated DEGs In Human Lung Fibroblasts Treated With Vs Without TGF-β GSE139963
Homo sapiens, Enrichr library Rummagene signatures

Study: PMC8435701, GSE139963
Set type: gene sets mined from supplementary tables of open-access papers
Resource: https://rummagene.com/

Labelled up (425):
ADAM12, ADAM19, ADAMTS10, ADAMTS6, ADAMTS8, ADAMTSL2, ADTRP, AEBP1, AGPS, AK4, AK4P3, ALDH18A1, ALDH1A3, ALDH1B1, ALKAL1, AMIGO2, ANGPT1, ANGPTL1, ANKRD44, APLP1, ARPP21, ASPN, ASXL3, ATRNL1, B3GALT1,
B3GALT2, BCHE, BGN, BHLHE40, BICC1, BOC, BPGM, C2CD3, CACNA1H, CADM1, CAPN6, CCDC188, CCDC8, CCIN, CCN1, CCN2, CCNA2, CD200, CD82, CDA, CDC42EP3, CDH6, CDK6, CEMIP2, CFAP410,
CGNL1, CHRNA1, CHST2, CHST5, CHST6, CILP2, CLEC1A, CNIH2, COL10A1, COL11A1, COL15A1, COL1A1, COL1A2, COL22A1, COL3A1, COL4A1, COL4A2, COL5A1, COL7A1, COL8A1, COMP, COQ4, COXFA4L2, CPN2, CRHBP,
CRLF1, CSRNP1, CSRP2, CTHRC1, CTPS1, CXXC4, CYP27B1, DACH2, DACT1, DCBLD1, DGKI, DKK1, DKK2, DNAJC12, DOCK10, DPYSL3, DSE, DSG2, DSG3, DSP, DYNC1I1, EDN1, EEF1AKMT4, EFCAB12, EGR2,
ELAPOR1, ELFN2, ELN, EML5, ENC1, EPHA5, EPHA7, EPHB2, ERBB4, ESM1, ESR1, ETV5, ETV6, F2RL1, FAM161A, FAM43B, FAP, FAT4, FBLN5, FBN1, FBN2, FBXL22, FGD6, FGF14, FIBCD1,
FKBP7, FLNB, FN1, FOXS1, FRK, FRMD5, FRY, FST, FSTL3, FZD2, FZD4, FZD8, GABBR2, GABRB2, GADD45B, GAL, GALNT10, GAP43, GAS6, GDNF, GFRA1, GJA1, GLI1, GLS, GLT8D2,
GPBAR1, GPX7, GUCY1A2, HAPLN1, HAPLN3, HAS2, HAUS7, HES1, HHAT, HHIP, HID1, HMCN1, HOMER1, ICOSLG, IER3, IGF1, IGFBP3, IGFBP7, IL11, IL21R, IL7R, INHBE, ITGA11, ITGA9, ITGB5,
ITGBL1, JUNB, KCNH1, KCNJ6, KCNK6, KCNMB4, KCNN4, KIAA1755, KIF26B, KISS1, KLF10, KLHL31, KLHL4, KLHL8, KRT17, KRT7, KRT80, KSR1, LAMA1, LAMC2, LAT2, LDLRAD4, LFNG, LIMS1, LMCD1,
LMO4, LMTK3, LNX1, LOXL2, LOXL4, LRRC15, LRRC17, LTBP2, LUZP2, MAGEH1, MAGEL2, MAP3K7CL, MAP3K9, MDFI, MET, MEX3A, MFAP2, MFAP4, MFAP5, MFSD2A, MICAL2, MKX, MLLT11, MMP1, MMP10,
MMP13, MMP2, MOV10L1, MPP4, MPZL3, MTUS1, MYOCD, NALCN, NANOS3, NEDD9, NEGR1, NETO2, NGF, NOG, NOTUM, NOX4, NPAS2, NREP, NRK, NRP2, NTM, NXPH4, OGN, OLFM2, OLFML2B,
OMD, P3H1, P3H4, P4HA1, P4HA3, PAG1, PAWR, PCDH10, PCDH19, PCDH9, PDCD1LG2, PDE11A, PDE4D, PDGFRL, PDPN, PFKL, PGBD5, PGM1, PGM2L1, PHGDH, PI16, PKNOX2, PKP1, PLA2G3, PLCH1,
PLCXD2, PLN, PLOD2, PLPP4, PLXDC2, PLXNA2, PMEPA1, PNMA8C, PNP, PODNL1, POGLUT2, POMT2, POSTN, POU2F2, PPIB, PPP1R13L, PRG4, PROC, PRR5L, PRSS1, PRSS2, PRSS23, PRSS3, PRSS35, PRSS3P2,
PSAT1, PSTPIP1, PTGER4, PTPRN, PXDN, PXYLP1, PYCR1, PYCR3, RANBP2, RASEF, RASGRP3, RASL11B, RASSF9, RBP1, RCC2, RERG, RFLNB, RFTN2, RNF150, RNF152, ROBO2, RTKN2, RTL9, RUNX1, RUNX3,
RYR2, S100A5, SAMD11, SCN7A, SCX, SEMA3C, SEPTIN11, SERPINB7, SERPINE1, SERPINE2, SERPINH1, SERTAD4, SFXN2, SGCD, SGCG, SGK1, SH3PXD2A, SH3RF3, SHROOM2, SHROOM4, SKIL, SLC16A2, SLC17A9, SLC2A1, SLC38A4,
SLC38A5, SLIT3, SLITRK3, SMAD7, SMCO4, SMOC1, SNCAIP, SNTG2, SOWAHB, SPARC, SPDL1, SPECC1, SPHK1, SPOCK1, SPRY2, SRPX2, ST6GAL2, ST6GALNAC3, ST8SIA4, STK32A, STK33, STMN2, SUCNR1, SULT1C3, SULT1C4,
SYNDIG1, SYNE1, SYT16, SYTL5, TACSTD2, TAGLN3, TBC1D16, TCF4, TENM3, TEX2, TGFB1, TGFBI, THBS1, THUMPD2, TLE2, TLR5, TMC7, TMEM132B, TMEM171, TMEM237, TMEM92, TNC, TNFRSF12A, TNFSF18, TNFSF4,
TPM1, TREH, TRIB2, TRIL, TSLIG3A, TSPAN13, TSPAN2, TSPAN33, TTLL6, TYRP1, UCN2, VCAN, VDR, VWDE, WNT11, WNT5A, WNT5B, XIRP2, XKR5, XYLT1, ZFP42, ZNF365, ZNF853, ZPLD1, ZSWIM4
